delayed rectifier potassium channel activity
Xenopus laevis, Gene Ontology annotations

Enables the transmembrane transfer of a potassium ion by a delayed rectifying voltage-gated channel. A delayed rectifying current-voltage relation is one where channel activation kinetics are time-dependent, and inactivation is slow.

Identifier: GO:0005251
Parent terms: is a voltage-gated potassium channel activity
Aspect: molecular function
Evidence codes: ISS sequence or structural similarity

Genes annotated directly (2):
- kcna2.L (potassium channel, voltage gated shaker related subfamily A, member 2 L homeolog): enables, ISS
- kcnq1.L (potassium channel, voltage gated KQT-like subfamily Q, member 1 L homeolog): enables, ISS
